Organism: Mus musculus
Source: Mouse Genome Informatics, Mammalian Phenotype annotations of single-gene genotypes

Genes whose perturbation gives this phenotype (6):
- Kiss1 (KiSS-1 metastasis-suppressor): Kiss1<tm1Rla>/Kiss1<tm1Rla> PMID:17595229
- Star (steroidogenic acute regulatory protein): Star<tm1Klp>/Star<tm1Klp> PMID:9326645
- Arx (aristaless related homeobox): Arx<tm1Kki>/Y PMID:12379852
- Lhcgr (luteinizing hormone/choriogonadotropin receptor): Lhcgr<tm1Hht>/Lhcgr<tm1Hht> PMID:11145748; Lhcgr<tm1Zmlei>/Lhcgr<tm1Zmlei> PMID:11145749
- Kiss1r (KISS1 receptor): Kiss1r<tm1Rla>/Kiss1r<tm1Rla> PMID:17595229
- Ggt1 (gamma-glutamyltransferase 1): Ggt1<tm1Zuk>/Ggt1<tm1Zuk> PMID:11089562

Phenotype: seminal vesicle hypoplasia
decrease in the number of normal cells in normal arrangement in the seminal vesicle, typically resulting in decreased size
Identifier: MP:0005148
Synonyms: hypoplastic seminal gland; hypoplastic seminal vesicle; seminal gland hypoplasia
Parent terms: is a small seminal vesicle
